# STX1B

Organism: Homo sapiens
Source: miEAA, NPInter mature

microRNAs (18):
hsa-miR-1226-3p, hsa-miR-1253, hsa-miR-1271-5p, hsa-miR-129-1-3p, hsa-miR-129-2-3p, hsa-miR-155-3p, hsa-miR-196a-3p, hsa-miR-331-3p, hsa-miR-4251, hsa-miR-4269, hsa-miR-450b-3p, hsa-miR-492, hsa-miR-501-3p, hsa-miR-543, hsa-miR-545-3p, hsa-miR-760, hsa-miR-769-3p, hsa-miR-802
